# Chlorhexidine diacetate

Organism: Homo sapiens
Source: DSigDB
Evidence: PubChem bioassay activity

Targets (6):
- AR (androgen receptor): Ratio Potency (uM) 3.87186 uM
- CYP19A1 (cytochrome P450 family 19 subfamily A member 1): Potency 21.5916 uM
- ESR1 (estrogen receptor 1): Ratio Potency (uM) 8.34167 uM; Potency 10.9124 uM
- NFE2L2 (NFE2 like bZIP transcription factor 2): Ratio Potency (uM) 2.15916 uM
- RXRA (retinoid X receptor alpha): Potency 39.8107 uM
- VDR (vitamin D receptor): Potency 43.443 uM
